Bacillus cereus G9842: curated Gene Ontology annotations
Source: UniProt-GOA
Evidence codes: ISS sequence or structural similarity

glycerol kinase activity (molecular function, GO:0004370)
- glpK (Glycerol kinase): enables, ISS

glycerol metabolic process (biological process, GO:0006071)
- glpK: involved in, ISS
